microRNA set: ZNF317
Species: Homo sapiens
Database: miEAA, NPInter mature

microRNAs (6):
hsa-miR-520d-3p, hsa-miR-193b-3p, hsa-miR-330-3p, hsa-miR-2276-3p, hsa-miR-29a-3p, hsa-miR-524-3p
